Phenotype: Dumbbell-shaped long bone
Species: Homo sapiens
Database: Human Phenotype Ontology gene annotations
Description: An abnormal appearance of the long bones with resemblance to a dumbbell, a short bar with a weight at each end. That is, the long bone is shortened and displays flaring (widening) of the metaphyses.
Identifier: HP:0000947
Synonyms: Dumbbell widening of long bone metaphyses
Parent terms: is a Metaphyseal widening
Child terms with annotated genes: Dumbbell-shaped humerus (1); Dumbbell-shaped femur (4)

Genes with this phenotype in their diseases (4):
- COL11A1 (collagen type XI alpha 1 chain): fibrochondrogenesis 1 (OMIM:228520); Autosomal dominant myopia-midfacial retrusion-sensorineural hearing loss-rhizomelic dysplasia syndrome (ORPHA:440354, frequent)
- COL2A1 (collagen type II alpha 1 chain): Kniest dysplasia (ORPHA:485, frequent); Kniest dysplasia (OMIM:156550); Torrance type platyspondylic dysplasia (OMIM:151210, 1/2)
- INPPL1 (inositol polyphosphate phosphatase like 1): Schneckenbecken dysplasia (ORPHA:3144, occasional)
- SLC35D1 (solute carrier family 35 member D1): schneckenbecken dysplasia (OMIM:269250); Schneckenbecken dysplasia (ORPHA:3144, occasional)

Further genes annotated to more specific terms (4):
- CCN2 (cellular communication network factor 2)
- COL11A2 (collagen type XI alpha 2 chain)
- SLC26A2 (solute carrier family 26 member 2)
- TRPV4 (transient receptor potential cation channel subfamily V member 4)
